Organism: Homo sapiens
Source: Enrichr library Enrichr Submissions TF-Gene Coocurrence
Set type: genes that most often occur with a transcription factor in gene lists submitted by users
Resource: http://amp.pharm.mssm.edu/Enrichr

Genes (299):
FOS, DLC1, IER3, DNPEP, CAPN1, LTBP3, SERPINB8, BAG3, AHNAK, LAMB2, GDF15, FADS1, ZYX, LLGL2, LSR, CEBPB, LY6E, CTDSP2, ABCC3, TINAGL1, KRT8, MVP, ARSA, GAA, PLXND1,
LPAR1, ABLIM1, STARD10, NFKBIZ, HES1, SEMA3B, LRP5, CLU, TAGLN, LGALS3BP, ITGA5, EPAS1, SMTN, CSTB, PCDHB16, NBEAL2, VEGFA, MYLK, BHLHE40, S100A6, PRKCSH, ZFP36L2, PIGU, COL6A2, BCAM,
PRG2, SFN, MT2A, SDC4, PIEZO1, INF2, PLEC, ABAT, RAB31, TRAF3, MYOF, PPFIBP2, JUN, TNS1, NOTCH1, PLCD1, HHAT, SMAD3, IGFBP4, DDR2, ABCA2, ISG20, ANK1, PBXIP1, CSRP1,
ADGRG1, PLXNB2, BCL3, MICALL1, GRN, LGALS3, NFIX, CORO1B, SELENBP1, IGFBP5, TMC6, PDPK1, LMO7, DUSP1, RRAS, CKB, DDIT4, ADM, SH3GLB2, TRIM47, NHERF1, SYTL2, DSP, TRPM4, FCGRT,
NIBAN1, MYL9, PMEPA1, BAIAP2, KRT18, MRTFA, TGFBI, AGRN, CDK18, HOOK1, DGKA, NCOA3, FANCA, CAVIN1, RIN1, LRP10, ANXA3, PSAP, GADD45B, MAPK3, CD9, RHOB, ABCA1, CD151, PYGL,
ATP1B1, GBP2, JUNB, IFIT3, LRIG1, MAP3K6, PPL, IFITM3, NPDC1, ITGA3, ADAM15, CCND1, FASN, ALDOC, TSC22D3, ERBB2, CELSR1, ANXA2, UNC93B1, EPS8L2, GSN, RPS6KA1, ITPR3, PDLIM7, GAS6,
NAV2, COL4A2, TNS2, THBS1, TJP2, EGFR, NDRG1, APOE, BTG2, EHBP1L1, NPPC, TCIRG1, EFNA1, CGN, CAV1, SMIM29, SERPINE2, BCL9L, ADAMTSL4, RXRA, ANKRD13D, MTUS1, COL16A1, OPLAH, MUC1,
MKNK2, TIMP2, TXNIP, EFNA2, CHEK2, MMP14, KIAA1217, LRP1, LGALS1, FBXO32, ICAM1, ITM2C, SIPA1, ITGB4, CTSH, EFHD2, ZFP36L1, HSPG2, FN1, PXDN, FGFR3, SEMA4B, POLR1G, CAPG, RAP1GAP,
PRNP, FOSL2, SGK1, ID2, FLNA, ID3, PRKCD, AURKB, STXBP2, SLC16A3, NCOR2, FADS3, MAN2B2, PTPRF, MELTF, RBM47, EGR1, AHNAK2, HOOK2, HMOX1, PKN1, DAB2, MGLL, DPYSL2, PACS1,
CRIP2, RHBDF2, VIM, COL1A1, ACTN1, JUP, S100A4, LAMA5, SLC7A5, CD44, TNS3, COL5A1, EHD2, NIBAN2, SPINT1, PTP4A3, HSPB1, BCL6, PLEKHG3, EPHA2, CD82, PMP22, MYC, MLF2, CDH1,
SGK3, PDLIM1, SVIL, SH3PXD2A, ALDH3B1, PNPLA2, SLC2A1, NEURL1, CDKN1A, CA2, PGF, HPCAL1, SLC43A2, RARG, ID1, FSCN1, LTBP4, TNFAIP2, COL6A1, SORBS3, LOXL2, PITPNM1, TGM2, LIMA1, LMNA,
AKAP12, MFGE8, S100A10, S100A16, PDLIM2, ISG15, ATP2B4, CTSD, DHRS3, ULK1, COL18A1, ATP2A3, ERBB3, SELENOP, CHD6, CITED2, FLNB, DDR1, VSIG2, TPM1, IRS2, ZFP36, MYH9, RHBDF1

Set: SSH3
